Organism: Homo sapiens
Source: ChEA3 tissue library, all tissues
Content: genes co-expressed with the factor in samples of this tissue

Co-expressed genes (300):
KRTAP5-10, NUS1, ZNF547, HPGDS, OTUD1, LRRC7, MCMBP, ACAP2, NUP58, RPL13P4, DDX3Y, LPAR5, AC096921.2, CDK2AP2P2, CD83, OTULIN, MCL1, EPC2, HMGXB3, TRIB1, TRAPPC10, CHRM4, CSRNP1, ATXN1L, RNF169,
XPOT, NUFIP2, CTD-2062A1.2, RELT, PHF2P2, RGPD2, KATNBL1, EP300, KCNN3, IKZF5, PIP5K1A, SYT6, CNOT8, NUP153, UBQLN1, VTI1BP1, PPP1R15A, MAFG, CTD-2015B23.2, ENTR1, SUPT6H, PITX3, NIPSNAP2, NOP9, RAPGEF6,
RASA1, PPTC7, WDR26, XPO1, ENPP7P10, FOSL2, TET3, USP36, FCGR1CP, TOPBP1, MAPK6, WDR82, MTERF1, AFF4, LRPPRC, BRD2, MMGT1, ARFGEF2, MEF2D, DHX9, TRIP12, RBM15, AMD1, SATB2, CMTM1,
ARRDC3, AFG3L2, FAM168B, SCAF8, CLTC, HK2, ITPRIP, FAM53C, GNA13, ZNF45, MED13L, MYO9B, NEMF, AC090958.1, CANX, ATXN7L3, POU3F2, AHCTF1, SOCS4, MTMR4, DMRT2, RP11-317B17.4, FAM91A1, PRPF8, MEX3C,
ATP5MGP4, BACH1, PURB, NUP98, NLRP3, SMCR8, RP11-720N19.1, ADO, TIMM8BP2, HNRNPU, ACTN4P1, ZDHHC20P1, HTT, BLTP2, STX4, VSIG4, FUBP3, SFPQ, CPSF7, TRA2B, RIC1, ZNF345, DHX38, PPIF, HIPK1,
UBP1, HDAC1, ZFP91, GGA3, DDX3X, RP1-229K20.5, STAP1, KDM2A, TREM1, RFX7, USP7, DOCK2, IPO7, ZDHHC20, ARHGAP11A, CSGALNACT2, SF1, RASSF10, QKI, MID1IP1, SMG7, ANAPC4, POGK, RAB35, HDAC4,
DDX24, EIF4G1, RP1-232L22__B.1, UBE3C, SLC30A1, HSPA9, EXOC8, ACIN1, HSP90AA1, CUL4B, PTPN11, PER1, ETF1, TAF5L, KLF16, LTB4R2, EIF3B, SRSF1, WDFY3, POM121, STRN, TM9SF3, NRROS, USP32, MAP2K1,
GLYR1, HUWE1, POLR2A, CHPF2, NSD1, KDM5C, ARPP19, PELI1, MORC1, LAP3P2, UBTF, KIF11, PPP1R15B, DENND3, CCNT1, PPP3R1, OXSR1, BRPF1, UPK3BP1, TNPO1, KLF6, USP19, PPP1R9B, RANBP2, UBE2E1,
TRPM2, ERCC6L2, TMED5, SUPT5H, RP11-744K17.8, FCGR1BP, CH507-9B2.1, ELF4, NAA50, RCOR1, DENND5A, SH3TC1, RP11-219A15.1, FAR1, KLF13, ITSN2, PANK3, FCGR1A, KDM1B, RAD23B, RP13-39P12.2, ARHGEF2, FBRS, MRPL40P1, NRAS,
RHOB, C2CD2, DMXL2, ICE1, SDE2, TACC1, ZNF646, WAPL, HS2ST1, ACTR2, TATDN2, TNFRSF10B, ATP7A, CHST11, DIDO1, PIK3CA, UHMK1, JOSD1, TRAPPC8, SNX18, HNRNPL, HECTD1, CCDC47, TMPO, U2AF2,
MED13, PRRC2A, UPF1, MAP4K3, OSBP, RALGAPB, INCENP, PABPC4, KHNYN, EIF3A, MAFB, PPP4R3A, BHLHE41, RPL7P17, SMG5, TASOR2, PRDM2, DHX37, RUNX1, TEX14BP, RP11-367E12.4, HNRNPUL1, PLEKHF2, HSPH1, RB1,
CHERP, TAOK2, HNRNPK, YWHAG, MCM3AP, CCDC71, SETD1A, KIF5B, TOMM20, AP1B1, PTPRE, AP1G1, MARS2, SF3A1, CMTR1, KLF4, HNRNPUL2, RP11-34E5.4, DDX21, TLE3, PRMT2IP, SEC23IP, RAPGEF1, SRXN1, TPT1

Transcription factor: GZF1 (GDNF inducible zinc finger protein 1)
